GO0003678 dna helicase activity
Homo sapiens, miEAA, miRWalk GO mature

microRNAs (31):
hsa-miR-17-5p, hsa-miR-342-5p, hsa-miR-1229-3p, hsa-miR-346, hsa-miR-30a-5p, hsa-miR-1296-5p, hsa-miR-744-5p, hsa-miR-27b-3p, hsa-miR-197-3p, hsa-miR-615-3p, hsa-miR-335-5p, hsa-miR-423-5p, hsa-miR-192-5p, hsa-miR-877-3p, hsa-miR-331-3p, hsa-miR-215-5p, hsa-miR-18a-5p, hsa-miR-324-5p, hsa-miR-324-3p, hsa-miR-18a-3p, hsa-miR-320a-3p, hsa-miR-521, hsa-miR-21-5p, hsa-miR-200b-3p, hsa-miR-877-5p,
hsa-miR-193b-3p, hsa-let-7b-5p, hsa-miR-26b-5p, hsa-miR-92a-3p, hsa-miR-98-5p, hsa-miR-24-3p
